Cancer Stem cell:Prostate
Homo sapiens, Enrichr library CellMarker Augmented 2021

Set type: marker genes of a cell type
Resource: http://biocc.hrbmu.edu.cn/CellMarker/

Genes (29):
- A4GALT (alpha 1,4-galactosyltransferase (P1PK blood group))
- ABCG2 (ATP binding cassette subfamily G member 2 (JR blood group))
- ALDH1A1 (aldehyde dehydrogenase 1 family member A1)
- BMI1 (BMI1 proto-oncogene, polycomb ring finger)
- CD24 (CD24 molecule)
- CD44 (CD44 molecule (IN blood group))
- CSF2RA (colony stimulating factor 2 receptor subunit alpha)
- CXCR4 (C-X-C motif chemokine receptor 4)
- EPCAM (epithelial cell adhesion molecule)
- EZH2 (enhancer of zeste 2 polycomb repressive complex 2 subunit)
- HES1 (hes family bHLH transcription factor 1)
- HGF (hepatocyte growth factor)
- ITGA1 (integrin subunit alpha 1)
- ITGA2 (integrin subunit alpha 2)
- ITGA3 (integrin subunit alpha 3)
- ITGA4 (integrin subunit alpha 4)
- ITGA5 (integrin subunit alpha 5)
- ITGA6 (integrin subunit alpha 6)
- ITGB1 (integrin subunit beta 1)
- JAG1 (jagged canonical Notch ligand 1)
- KIT (KIT proto-oncogene, receptor tyrosine kinase)
- NANOG (Nanog homeobox)
- NES (nestin)
- POU5F1 (POU class 5 homeobox 1)
- PROM1 (prominin 1)
- PSCA (prostate stem cell antigen)
- SMO (smoothened, frizzled class receptor)
- SOX2 (SRY-box transcription factor 2)
- TACSTD2 (tumor associated calcium signal transducer 2)
